Organism: Sus scrofa
Source: Gene Ontology annotations
Aspect: molecular function
Evidence codes: IBA biological aspect of ancestor; IEA electronic annotation

Genes annotated directly (4):
- EHHADH (enoyl-CoA hydratase and 3-hydroxyacyl CoA dehydrogenase): enables, IEA
- ECI1: enables, IEA; IBA
- ECHS1 (enoyl-CoA hydratase, short chain 1): enables, IEA
- ECI2: enables, IEA; IBA

GO term: delta(3)-delta(2)-enoyl-CoA isomerase activity
Catalysis of the reactions: a (3Z)-enoyl-CoA = a 4-saturated (2E)-enoyl-CoA or a (3E)-enoyl-CoA = a 4-saturated (2E)-enoyl-CoA.
Identifier: GO:0004165
Synonyms: delta3-cis-delta2-trans-enoyl-CoA isomerase; delta3-delta2 enoyl-CoA isomerase activity
Parent terms: is a intramolecular oxidoreductase activity, transposing C=C bonds
